# folic acid receptor activity

Organism: Gallus gallus
Source: Gene Ontology annotations
Aspect: molecular function
Evidence codes: IBA biological aspect of ancestor

Combining selectively with extracellular folic acid and delivering it into the cell via endocytosis.

Genes annotated directly (2):
- FOLR1 (folate receptor 1): enables, IBA
- FOLR3 (folate receptor gamma): enables, IBA

Identifier: GO:0061714
Synonyms: folate receptor activity
Parent terms: is a cargo receptor activity
